# Abnormal morphology of ulna

Organism: Homo sapiens
Source: Human Phenotype Ontology gene annotations

Any structural anomaly of the ulna, a bone of the forearm the extends from the elbow to the little finger.

Genes with this phenotype in their diseases (50):
- FLNB (filamin B): Boomerang dysplasia (ORPHA:1263, occasional)
- SMC3 (structural maintenance of chromosomes 3): Cornelia de Lange syndrome (ORPHA:199, occasional)
- PITX1 (paired like homeodomain 1): Brachydactyly-elbow wrist dysplasia syndrome (ORPHA:1275, very frequent)
- BMPR1B (bone morphogenetic protein receptor type 1B): Fibular aplasia-complex brachydactyly syndrome (ORPHA:2639, very frequent)
- FANCM (FA complementation group M): Fanconi anemia (ORPHA:84, occasional)
- MMP9 (matrix metallopeptidase 9): Metaphyseal anadysplasia (ORPHA:1040, very frequent)
- MAD2L2 (mitotic arrest deficient 2 like 2): Fanconi anemia (ORPHA:84, occasional)
- MAP2K1 (mitogen-activated protein kinase kinase 1): Cardiofaciocutaneous syndrome (ORPHA:1340, frequent)
- FANCE (FA complementation group E): Fanconi anemia (ORPHA:84, occasional)
- HDAC8 (histone deacetylase 8): Cornelia de Lange syndrome (ORPHA:199, occasional)
- FAAP100 (FA core complex associated protein 100): Fanconi anemia (ORPHA:84, occasional)
- FANCI (FA complementation group I): Fanconi anemia (ORPHA:84, occasional)
- BRD4 (bromodomain containing 4): Cornelia de Lange syndrome (ORPHA:199, occasional)
- FANCL (FA complementation group L): Fanconi anemia (ORPHA:84, occasional)
- RAD51C (RAD51 paralog C): Fanconi anemia (ORPHA:84, occasional)
- NIPBL (NIPBL cohesin loading factor): Cornelia de Lange syndrome (ORPHA:199, occasional)
- GDF5 (growth differentiation factor 5): Fibular aplasia-complex brachydactyly syndrome (ORPHA:2639, very frequent)
- FANCA (FA complementation group A): Fanconi anemia (ORPHA:84, occasional)
- PLXND1 (plexin D1): Moebius syndrome (ORPHA:570, occasional)
- BRIP1 (BRCA1 interacting DNA helicase 1): Fanconi anemia (ORPHA:84, occasional)
- MMP13 (matrix metallopeptidase 13): Metaphyseal anadysplasia (ORPHA:1040, very frequent)
- ERCC4 (ERCC excision repair 4, endonuclease catalytic subunit): Fanconi anemia (ORPHA:84, occasional)
- FANCC (FA complementation group C): Fanconi anemia (ORPHA:84, occasional)
- FANCD2 (FA complementation group D2): Fanconi anemia (ORPHA:84, occasional)
- PALB2 (partner and localizer of BRCA2): Fanconi anemia (ORPHA:84, occasional)
- SMC1A (structural maintenance of chromosomes 1A): Cornelia de Lange syndrome (ORPHA:199, occasional)
- BRCA1 (BRCA1 DNA repair associated): Fanconi anemia (ORPHA:84, occasional)
- BRCA2 (BRCA2 DNA repair associated): Fanconi anemia (ORPHA:84, occasional)
- REV3L (REV3 like, DNA directed polymerase zeta catalytic subunit): Moebius syndrome (ORPHA:570, occasional)
- RFWD3 (ring finger and WD repeat domain 3): Fanconi anemia (ORPHA:84, occasional)
- PDE4D (phosphodiesterase 4D): Acrodysostosis (ORPHA:950, frequent)
- SHOX (SHOX homeobox): Langer mesomelic dysplasia (ORPHA:2632, very frequent); Léri-Weill dyschondrosteosis (ORPHA:240, very frequent)
- RAD21 (RAD21 cohesin complex component): Cornelia de Lange syndrome (ORPHA:199, occasional)
- BRAF (B-Raf proto-oncogene, serine/threonine kinase): Cardiofaciocutaneous syndrome (ORPHA:1340, frequent)
- MACROH2A1 (macroH2A.1 histone): Brachydactyly-elbow wrist dysplasia syndrome (ORPHA:1275, very frequent)
- RAD51 (RAD51 recombinase): Fanconi anemia (ORPHA:84, occasional)
- FANCB (FA complementation group B): Fanconi anemia (ORPHA:84, occasional)
- EXT2 (exostosin glycosyltransferase 2): Multiple osteochondromas (ORPHA:321, occasional)
- UBE2T (ubiquitin conjugating enzyme E2 T): Fanconi anemia (ORPHA:84, occasional)
- XRCC2 (X-ray repair cross complementing 2): Fanconi anemia (ORPHA:84, occasional)
- FANCG (FA complementation group G): Fanconi anemia (ORPHA:84, occasional)
- MAP2K2 (mitogen-activated protein kinase kinase 2): Cardiofaciocutaneous syndrome (ORPHA:1340, frequent)
- PRKAR1A (protein kinase cAMP-dependent type I regulatory subunit alpha): Acrodysostosis (ORPHA:950, frequent)
- TGFB1 (transforming growth factor beta 1): Camurati-Engelmann disease (ORPHA:1328, very frequent)
- SLX4 (SLX4 structure-specific endonuclease subunit): Fanconi anemia (ORPHA:84, occasional)
- FANCF (FA complementation group F): Fanconi anemia (ORPHA:84, occasional)
- MAU2 (MAU2 sister chromatid cohesion factor): Cornelia de Lange syndrome (ORPHA:199, occasional)
- AGA (aspartylglucosaminidase): Aspartylglucosaminuria (ORPHA:93, frequent)
- EXT1 (exostosin glycosyltransferase 1): Multiple osteochondromas (ORPHA:321, occasional)
- KRAS (KRas proto-oncogene, GTPase): Cardiofaciocutaneous syndrome (ORPHA:1340, frequent)

Further genes annotated to more specific terms (113):
- RASA2 (RAS p21 protein activator 2)
- NCF1 (neutrophil cytosolic factor 1)
- SCARF2 (scavenger receptor class F member 2)
- CHD7 (chromodomain helicase DNA binding protein 7)
- FKBP6 (FKBP prolyl isomerase family member 6 (inactive))
- PIGT (phosphatidylinositol glycan anchor biosynthesis class T)
- B3GAT3 (beta-1,3-glucuronyltransferase 3)
- TBC1D32 (TBC1 domain family member 32)
- NDN (necdin, MAGE family member)
- SPRED2 (sprouty related EVH1 domain containing 2)
- LAMA5 (laminin subunit alpha 5)
- TMEM270 (transmembrane protein 270)
- CHSY1 (chondroitin sulfate synthase 1)
- FLNA (filamin A)
- RAF1 (Raf-1 proto-oncogene, serine/threonine kinase)
- VPS37D (VPS37D subunit of ESCRT-I)
- VPS35L (VPS35 endosomal protein sorting factor like)
- B2M (beta-2-microglobulin)
- ROR2 (ROR family WNT receptor 2)
- TBX3 (T-box transcription factor 3)
- SLC26A2 (solute carrier family 26 member 2)
- KAT6B (lysine acetyltransferase 6B)
- EXOC6B (exocyst complex component 6B)
- WNT7A (Wnt family member 7A)
- GTF2IRD2 (GTF2I repeat domain containing 2)
- SETBP1 (SET binding protein 1)
- TBL2 (transducin beta like 2)
- ELN (elastin)
- FGFRL1 (fibroblast growth factor receptor like 1)
- LZTR1 (leucine zipper like post translational regulator 1)
- DHODH (dihydroorotate dehydrogenase (quinone))
- CTBP1 (C-terminal binding protein 1)
- RRAS (RAS related)
- MASP1 (MBL associated serine protease 1)
- COL10A1 (collagen type X alpha 1 chain)
- BICRA (BRD4 interacting chromatin remodeling complex associated protein)
- RIT1 (Ras like without CAAX 1)
- FGFR3 (fibroblast growth factor receptor 3)
- SMAD6 (SMAD family member 6)
- RAB3GAP2 (RAB3 GTPase activating non-catalytic protein subunit 2)
- SNRPN (small nuclear ribonucleoprotein polypeptide N)
- NSD2 (nuclear receptor binding SET domain protein 2)
- ANAPC1 (anaphase promoting complex subunit 1)
- BHLHA9 (basic helix-loop-helix family member a9)
- LETM1 (leucine zipper and EF-hand containing transmembrane protein 1)
- COMP (cartilage oligomeric matrix protein)
- IFT43 (intraflagellar transport 43)
- MLXIPL (MLX interacting protein like)
- METTL27 (methyltransferase like 27)
- STX1A (syntaxin 1A)
- SOS2 (SOS Ras/Rho guanine nucleotide exchange factor 2)
- APC (APC regulator of Wnt signaling pathway)
- HOXA11 (homeobox A11)
- COL11A1 (collagen type XI alpha 1 chain)
- CUL7 (cullin 7)
- COL2A1 (collagen type II alpha 1 chain)
- RIPK4 (receptor interacting serine/threonine kinase 4)
- BGN (biglycan)
- CBL (Cbl proto-oncogene)
- MAF (MAF bZIP transcription factor)
- DONSON (DNA replication fork stabilization factor DONSON)
- CLIP2 (CAP-Gly domain containing linker protein 2)
- LMBR1 (limb development membrane protein 1)
- PIEZO2 (piezo type mechanosensitive ion channel component 2)
- EIF4H (eukaryotic translation initiation factor 4H)
- PCNT (pericentrin)
- NOG (noggin)
- GTF2I (general transcription factor IIi)
- SALL4 (spalt like transcription factor 4)
- FGFR2 (fibroblast growth factor receptor 2)
- RECQL4 (RecQ like helicase 4)
- LIMK1 (LIM domain kinase 1)
- GTF2IRD1 (GTF2I repeat domain containing 1)
- CHST3 (carbohydrate sulfotransferase 3)
- CPLX1 (complexin 1)
- TBX22 (T-box transcription factor 22)
- RPL26 (ribosomal protein L26)
- CANT1 (calcium activated nucleotidase 1)
- MRAS (muscle RAS oncogene homolog)
- BAZ1B (bromodomain adjacent to zinc finger domain 1B)
- CSGALNACT1 (chondroitin sulfate N-acetylgalactosaminyltransferase 1)
- B3GALT6 (beta-1,3-galactosyltransferase 6)
- POR (cytochrome p450 oxidoreductase)
- BUD23 (BUD23 rRNA methyltransferase and ribosome maturation factor)
- XYLT1 (xylosyltransferase 1)
- PTPN11 (protein tyrosine phosphatase non-receptor type 11)
- MAGEL2 (MAGE family member L2)
- ESCO2 (establishment of sister chromatid cohesion N-acetyltransferase 2)
- LRP4 (LDL receptor related protein 4)
- NRAS (NRAS proto-oncogene, GTPase)
- SOS1 (SOS Ras/Rac guanine nucleotide exchange factor 1)
- TBX5 (T-box transcription factor 5)
- BCOR (BCL6 corepressor)
- IHH (Indian hedgehog signaling molecule)
- B4GALT7 (beta-1,4-galactosyltransferase 7)
- SF3B4 (splicing factor 3b subunit 4)
- COLEC10 (collectin subfamily member 10)
- CCDC8 (coiled-coil domain containing 8 subunit of 3M complex)
- DYNC2H1 (dynein cytoplasmic 2 heavy chain 1)
- RFC2 (replication factor C subunit 2)
- GSC (goosecoid homeobox)
- DNAJC30 (DnaJ heat shock protein family (Hsp40) member C30)
- CCN2 (cellular communication network factor 2)
- COLEC11 (collectin subfamily member 11)
- TNFRSF11A (TNF receptor superfamily member 11a)
- MECOM (MDS1 and EVI1 complex locus)
- RRAS2 (RAS related 2)
- PRKG2 (protein kinase cGMP-dependent 2)
- TWIST1 (twist family bHLH transcription factor 1)
- WHCR (Wolf-Hirschhorn syndrome)
- OBSL1 (obscurin like cytoskeletal adaptor 1)
- RBM8A (RNA binding motif protein 8A)
- JAG1 (jagged canonical Notch ligand 1)

Identifier: HP:0040071
Parent terms: is a Abnormal long bone morphology; is a Abnormal forearm bone morphology
Child terms with annotated genes: Radioulnar synostosis (81); Ulnar bowing (21); Long ulna (1); Osteosclerosis of the ulna (1); Slender ulna (1); Broad ulna (1); Abnormal ulnar epiphysis morphology (3); Abnormal ulnar metaphysis morphology (10); Dorsal subluxation of ulna (1); Aplasia/Hypoplasia of the ulna (62)
